# Ascl1 (achaete-scute family bHLH transcription factor 1)

Organism: Mus musculus
Source: TransmiR v3, ChIP-seq

Level 1: binding at a predicted promoter (261):
mmu-let-7b, mmu-let-7c-2, mmu-let-7f-2, mmu-mir-101a, mmu-mir-101c, mmu-mir-107, mmu-mir-10a, mmu-mir-1199, mmu-mir-12180, mmu-mir-12181, mmu-mir-12185, mmu-mir-12188, mmu-mir-12191, mmu-mir-12192, mmu-mir-12193, mmu-mir-12194, mmu-mir-12195, mmu-mir-12196, mmu-mir-12197, mmu-mir-12198, mmu-mir-12200, mmu-mir-12201, mmu-mir-12202, mmu-mir-12203, mmu-mir-12206,
mmu-mir-1231, mmu-mir-124-2, mmu-mir-124-3, mmu-mir-124b, mmu-mir-126b, mmu-mir-129-2, mmu-mir-1306, mmu-mir-133b, mmu-mir-135a-1, mmu-mir-135b, mmu-mir-137, mmu-mir-139, mmu-mir-146b, mmu-mir-153, mmu-mir-15a, mmu-mir-16-1, mmu-mir-17, mmu-mir-187, mmu-mir-18a, mmu-mir-1901, mmu-mir-1903, mmu-mir-1904, mmu-mir-1906-1, mmu-mir-1932, mmu-mir-1936,
mmu-mir-193a, mmu-mir-1941, mmu-mir-1942, mmu-mir-1945, mmu-mir-1946b, mmu-mir-1949, mmu-mir-1953, mmu-mir-1955, mmu-mir-1956, mmu-mir-1962, mmu-mir-196a-1, mmu-mir-1970b, mmu-mir-1970c, mmu-mir-199b, mmu-mir-19a, mmu-mir-19b-1, mmu-mir-200a, mmu-mir-200b, mmu-mir-204, mmu-mir-206, mmu-mir-208b, mmu-mir-20a, mmu-mir-218-2, mmu-mir-219a-1, mmu-mir-219a-2,
mmu-mir-21a, mmu-mir-23a, mmu-mir-23b, mmu-mir-24-1, mmu-mir-24-2, mmu-mir-26a-2, mmu-mir-26b, mmu-mir-27a, mmu-mir-27b, mmu-mir-300, mmu-mir-3057, mmu-mir-3058, mmu-mir-3062, mmu-mir-3063, mmu-mir-3065, mmu-mir-3069, mmu-mir-3073b, mmu-mir-3074-1, mmu-mir-3074-2, mmu-mir-3075, mmu-mir-3080, mmu-mir-3081, mmu-mir-3082, mmu-mir-3083, mmu-mir-3083b,
mmu-mir-3086, mmu-mir-3089, mmu-mir-3091, mmu-mir-3092, mmu-mir-3097, mmu-mir-3099, mmu-mir-3100, mmu-mir-3104, mmu-mir-3105, mmu-mir-3108, mmu-mir-3113, mmu-mir-3154, mmu-mir-325, mmu-mir-326, mmu-mir-33, mmu-mir-330, mmu-mir-338, mmu-mir-342, mmu-mir-346, mmu-mir-3473d, mmu-mir-3618, mmu-mir-376a, mmu-mir-376b, mmu-mir-376c, mmu-mir-378d,
mmu-mir-429, mmu-mir-466f-4, mmu-mir-484, mmu-mir-486a, mmu-mir-488, mmu-mir-497b, mmu-mir-499, mmu-mir-5103, mmu-mir-5104b, mmu-mir-5112, mmu-mir-5119, mmu-mir-5120, mmu-mir-5126, mmu-mir-5132, mmu-mir-5135, mmu-mir-5136, mmu-mir-546, mmu-mir-5615-1, mmu-mir-5615-2, mmu-mir-5620, mmu-mir-5627, mmu-mir-582, mmu-mir-6236, mmu-mir-6340, mmu-mir-6344,
mmu-mir-6347, mmu-mir-6366, mmu-mir-6383, mmu-mir-6390, mmu-mir-6391, mmu-mir-6398, mmu-mir-6405, mmu-mir-6409, mmu-mir-654, mmu-mir-667, mmu-mir-670, mmu-mir-672, mmu-mir-675, mmu-mir-676, mmu-mir-684-2, mmu-mir-687, mmu-mir-688, mmu-mir-6899, mmu-mir-690, mmu-mir-6906, mmu-mir-6909, mmu-mir-6911, mmu-mir-6912, mmu-mir-6917, mmu-mir-692-2,
mmu-mir-6923, mmu-mir-6931, mmu-mir-6939, mmu-mir-6943, mmu-mir-695, mmu-mir-6954, mmu-mir-6969, mmu-mir-6970, mmu-mir-6971, mmu-mir-6973b, mmu-mir-6977, mmu-mir-698, mmu-mir-6987, mmu-mir-6993, mmu-mir-7000, mmu-mir-7001, mmu-mir-7004, mmu-mir-7005, mmu-mir-701, mmu-mir-7017, mmu-mir-7036a, mmu-mir-7037, mmu-mir-7039, mmu-mir-7044, mmu-mir-7045,
mmu-mir-7052, mmu-mir-7055, mmu-mir-7057, mmu-mir-7060, mmu-mir-7075, mmu-mir-7076, mmu-mir-7080, mmu-mir-7081, mmu-mir-7083, mmu-mir-7084, mmu-mir-7085, mmu-mir-7087, mmu-mir-7088, mmu-mir-709, mmu-mir-7091, mmu-mir-7093, mmu-mir-7117, mmu-mir-7118, mmu-mir-713, mmu-mir-718, mmu-mir-7211, mmu-mir-7212, mmu-mir-7214, mmu-mir-7215, mmu-mir-7226,
mmu-mir-7227, mmu-mir-7229, mmu-mir-7235, mmu-mir-7239, mmu-mir-7578, mmu-mir-760, mmu-mir-762, mmu-mir-7653, mmu-mir-7656, mmu-mir-7658, mmu-mir-7659, mmu-mir-7664, mmu-mir-7669, mmu-mir-7671, mmu-mir-7673, mmu-mir-7681, mmu-mir-7685, mmu-mir-7688, mmu-mir-7689, mmu-mir-770, mmu-mir-804, mmu-mir-8091, mmu-mir-8095, mmu-mir-8100, mmu-mir-8105,
mmu-mir-8108, mmu-mir-8111, mmu-mir-8115, mmu-mir-8119, mmu-mir-8120, mmu-mir-9-2, mmu-mir-92a-1, mmu-mir-935, mmu-mir-9768, mmu-mir-98, mmu-mir-9b-2

Level 2: binding at a promoter supported by high-throughput data (330):
mmu-let-7a-1, mmu-let-7a-2, mmu-let-7c-1, mmu-let-7d, mmu-let-7f-1, mmu-let-7g, mmu-let-7i, mmu-mir-100, mmu-mir-103-1, mmu-mir-103-2, mmu-mir-106b, mmu-mir-1190, mmu-mir-1191a, mmu-mir-1192, mmu-mir-1198, mmu-mir-1249, mmu-mir-125b-1, mmu-mir-125b-2, mmu-mir-128-1, mmu-mir-1291, mmu-mir-130a, mmu-mir-130b, mmu-mir-140, mmu-mir-148b, mmu-mir-149,
mmu-mir-151, mmu-mir-15b, mmu-mir-16-2, mmu-mir-181c, mmu-mir-181d, mmu-mir-1839, mmu-mir-1843a, mmu-mir-1843b, mmu-mir-185, mmu-mir-186, mmu-mir-188, mmu-mir-1893, mmu-mir-1894, mmu-mir-1896, mmu-mir-1898, mmu-mir-1902, mmu-mir-191, mmu-mir-1927, mmu-mir-1930, mmu-mir-1931, mmu-mir-1933, mmu-mir-1934, mmu-mir-1938, mmu-mir-1943, mmu-mir-1947,
mmu-mir-1948, mmu-mir-1950, mmu-mir-1951, mmu-mir-1957a, mmu-mir-1958, mmu-mir-1960, mmu-mir-1964, mmu-mir-1966, mmu-mir-1967, mmu-mir-1981, mmu-mir-1982, mmu-mir-199a-1, mmu-mir-199a-2, mmu-mir-207, mmu-mir-210, mmu-mir-2139, mmu-mir-214, mmu-mir-219b, mmu-mir-219c, mmu-mir-22, mmu-mir-25, mmu-mir-2861, mmu-mir-28a, mmu-mir-301a, mmu-mir-301b,
mmu-mir-3060, mmu-mir-3061, mmu-mir-3064, mmu-mir-3067, mmu-mir-3068, mmu-mir-3073a, mmu-mir-3076, mmu-mir-3077, mmu-mir-3084-1, mmu-mir-3084-2, mmu-mir-3087, mmu-mir-3094, mmu-mir-3095, mmu-mir-3098, mmu-mir-30c-1, mmu-mir-30e, mmu-mir-31, mmu-mir-3103, mmu-mir-3112, mmu-mir-32, mmu-mir-320, mmu-mir-339, mmu-mir-340, mmu-mir-344-1, mmu-mir-344-2,
mmu-mir-344b, mmu-mir-344c, mmu-mir-344d-1, mmu-mir-344d-2, mmu-mir-344d-3, mmu-mir-344e, mmu-mir-344f, mmu-mir-344g, mmu-mir-344h-1, mmu-mir-344h-2, mmu-mir-344i, mmu-mir-345, mmu-mir-3473e, mmu-mir-3473g, mmu-mir-3474, mmu-mir-350, mmu-mir-3535, mmu-mir-3569, mmu-mir-3572, mmu-mir-361, mmu-mir-362, mmu-mir-3960, mmu-mir-3971, mmu-mir-423, mmu-mir-425,
mmu-mir-491, mmu-mir-500, mmu-mir-501, mmu-mir-5046, mmu-mir-505, mmu-mir-5106, mmu-mir-5113, mmu-mir-5114, mmu-mir-5116, mmu-mir-5121, mmu-mir-5122, mmu-mir-5123, mmu-mir-5124a, mmu-mir-5125, mmu-mir-5128, mmu-mir-5131, mmu-mir-5133, mmu-mir-5134, mmu-mir-532, mmu-mir-5616, mmu-mir-5618, mmu-mir-5619, mmu-mir-5621, mmu-mir-5622, mmu-mir-5623,
mmu-mir-5624, mmu-mir-568, mmu-mir-5709, mmu-mir-598, mmu-mir-6335, mmu-mir-6345, mmu-mir-6351, mmu-mir-6359, mmu-mir-6371, mmu-mir-6374, mmu-mir-6387, mmu-mir-6394, mmu-mir-6399, mmu-mir-6402, mmu-mir-6403, mmu-mir-6407, mmu-mir-6418, mmu-mir-6516, mmu-mir-6538, mmu-mir-677, mmu-mir-678, mmu-mir-686, mmu-mir-6896, mmu-mir-6897, mmu-mir-6900,
mmu-mir-6901, mmu-mir-6902, mmu-mir-6904, mmu-mir-6905, mmu-mir-6907, mmu-mir-6908, mmu-mir-691, mmu-mir-6910, mmu-mir-6913, mmu-mir-6914, mmu-mir-6915, mmu-mir-6916, mmu-mir-692-1, mmu-mir-6920, mmu-mir-6921, mmu-mir-6922, mmu-mir-6926, mmu-mir-6928, mmu-mir-6929, mmu-mir-693, mmu-mir-6930, mmu-mir-6933, mmu-mir-6935, mmu-mir-6937, mmu-mir-694,
mmu-mir-6942, mmu-mir-6946, mmu-mir-6947, mmu-mir-6948, mmu-mir-6951, mmu-mir-6952, mmu-mir-6953, mmu-mir-6955, mmu-mir-6958, mmu-mir-6960, mmu-mir-6963, mmu-mir-6965, mmu-mir-6967-1, mmu-mir-6967-2, mmu-mir-697, mmu-mir-6975, mmu-mir-6979, mmu-mir-6982, mmu-mir-6984, mmu-mir-6986, mmu-mir-6988, mmu-mir-6990, mmu-mir-6992, mmu-mir-6994, mmu-mir-6996,
mmu-mir-6997, mmu-mir-6998, mmu-mir-6999, mmu-mir-700, mmu-mir-7002, mmu-mir-7003, mmu-mir-7006, mmu-mir-7009, mmu-mir-7012, mmu-mir-7013, mmu-mir-7015, mmu-mir-7016, mmu-mir-7019, mmu-mir-702, mmu-mir-7020, mmu-mir-7021, mmu-mir-7022, mmu-mir-7023, mmu-mir-7024, mmu-mir-7026, mmu-mir-7027, mmu-mir-7029, mmu-mir-7036b, mmu-mir-7038, mmu-mir-704,
mmu-mir-7041, mmu-mir-7042, mmu-mir-7046, mmu-mir-7048, mmu-mir-705, mmu-mir-7051, mmu-mir-7053, mmu-mir-7054, mmu-mir-7059, mmu-mir-706, mmu-mir-7061, mmu-mir-7064, mmu-mir-7065, mmu-mir-7066, mmu-mir-7067, mmu-mir-7068, mmu-mir-7069, mmu-mir-707, mmu-mir-7070, mmu-mir-7071, mmu-mir-7073, mmu-mir-7074, mmu-mir-7077, mmu-mir-7078, mmu-mir-7079,
mmu-mir-708, mmu-mir-7082, mmu-mir-7089, mmu-mir-7115, mmu-mir-7116, mmu-mir-7119, mmu-mir-719, mmu-mir-721, mmu-mir-7219, mmu-mir-7220, mmu-mir-7224, mmu-mir-7225, mmu-mir-7237, mmu-mir-7238, mmu-mir-744, mmu-mir-761, mmu-mir-7647, mmu-mir-7648, mmu-mir-7650, mmu-mir-7651, mmu-mir-7652, mmu-mir-7654, mmu-mir-7655, mmu-mir-7657, mmu-mir-7662,
mmu-mir-7663, mmu-mir-7665, mmu-mir-7666, mmu-mir-7667, mmu-mir-7668, mmu-mir-7670, mmu-mir-7672, mmu-mir-7674, mmu-mir-7675, mmu-mir-7682, mmu-mir-7687, mmu-mir-7a-1, mmu-mir-7b, mmu-mir-8092, mmu-mir-8093, mmu-mir-8094, mmu-mir-8097, mmu-mir-8102, mmu-mir-8104, mmu-mir-8106, mmu-mir-8107, mmu-mir-8112, mmu-mir-8114, mmu-mir-8118, mmu-mir-872,
mmu-mir-877, mmu-mir-879, mmu-mir-93, mmu-mir-9769, mmu-mir-99a
